NONMMUG018609
Mus musculus, miEAA, NPInter mature

microRNAs (3):
mmu-miR-326-3p, mmu-miR-136-5p, mmu-miR-7061-3p
